# hereditary angioedema 3

Organism: Rattus norvegicus
Source: Rat Genome Database disease ontology annotations
Evidence codes: ISO sequence orthology

A hereditary angioedema that is characterized clinically by recurrent skin swelling, abdominal pain attacks, and potentially life-threatening upper airway obstruction and that has material basis in heterozygous mutation in the gene encoding coagulation factor XII (F12) on chromosome 5q35.3.

Genes annotated directly (1):
- F12 (coagulation factor XII): ISO from CTD; ISO from OMIM; ISO from ClinVar PMID:17576681

Identifier: DOID:0080940
Synonyms: estrogen related HAE; estrogen sensitive HAE; Estrogen Sensitive Hereditary Angioedema; HAE3; HAE III; HAE with normal C1 inhibitor concentration and function
Parent terms: is a hereditary angioedema
